Gene group: Solute carrier family 76 (SLC76)
Species: Homo sapiens
Database: HGNC gene groups
Identifier: HGNC group 3360
Parent terms: subgroup of Solute carrier families (SLC)

Members (1):
- RFT1 (RFT1 glycolipid translocator homolog)
